Organism: Homo sapiens
Source: TFLink, small- and large-scale evidence (part 2 of 2)

Targets, continued:
NCOA5, NCOA6, NCSTN, NDC1, NDC80, NDEL1, NDUFA3, NDUFA7, NDUFAB1, NDUFAF1, NDUFAF3, NDUFAF5, NDUFAF6, NDUFAF8, NDUFB1, NDUFB10, NDUFB5, NDUFB6, NDUFB7, NDUFB8, NDUFB9, NDUFC2, NDUFC2-KCTD14, NDUFS3, NDUFS4,
NDUFS5, NDUFS6, NDUFS8, NDUFV1, NDUFV2, NDUFV3, NECAB2, NEDD8, NEDD8-MDP1, NEIL1, NEK1, NEK4, NEK9, NELFA, NELFE, NEMP1, NEMP2, NEU1, NF2, NFATC2IP, NFE2, NFE2L1, NFIC, NFKB2, NFKBIB,
NFKBID, NFKBIL1, NFRKB, NFS1, NFXL1, NFYA, NGDN, NGLY1, NGRN, NHLRC3, NICOL1, NIPSNAP2, NKAIN4, NKIRAS1, NKTR, NKX3-2, NLE1, NLK, NME1, NME2, NME4, NME7, NMNAT1, NMRAL1, NMT1,
NOC3L, NOC4L, NOD1, NOL10, NOL11, NOL12, NOL6, NOL8, NOLC1, NOP10, NOP16, NOP2, NOP53, NOP58, NOP9, NOSIP, NOTCH1, NOTCH2NLA, NPEPPS, NPHP3, NPL, NPLOC4, NPM1, NPRL2, NR1H2,
NR1H3, NR2C2AP, NR2F6, NR4A1, NR4A2, NR6A1, NRBF2, NRDC, NRDE2, NRF1, NRL, NRXN2, NSA2, NSD2, NSD3, NSMCE3, NSRP1, NSUN4, NSUN6, NT5DC3, NTAN1, NTHL1, NTMT1, NTNG2, NUBP2,
NUBPL, NUCB1, NUCLEOLIN, NUDC, NUDCD1, NUDCD2, NUDCD3, NUDT13, NUDT18, NUDT21, NUDT3, NUDT9, NUF2, NUFIP2, NUMA1, NUMB, NUP153, NUP205, NUP35, NUP37, NUP42, NUP43, NUP50, NUP58, NUP85,
NUP98, NUS1, NUSAP1, NUTF2, NUTM1, NXF1, NXT2, OARD1, OASL, OBSCN-AS1, OBSL1, OCIAD1, ODAD3, ODC1, ODF2L, OGDH, OGDHL, OGFOD1, OIP5, OLA1, OPA3, OR7G3, ORC2, ORC5, ORMDL1,
ORMDL2, ORMDL3, OS9, OSBP, OSCAR, OSGIN2, OSTM1, OTULIN, OXA1L, OXSM, OXSR1, P3H3, P4HA2, P4HB, P4HTM, PA2G4, PABPC1, PACRGL, PAF1, PAFAH1B2, PAFAH2, PAICS, PAIP2B, PAK1, PAK1IP1,
PALB2, PALS2, PAN2, PANK1, PANK3, PANK4, PANX1, PAPOLA, PAQR3, PAQR4, PAQR9, PARD6A, PARK7, PARP1, PARP10, PARP11, PARP6, PARPBP, PARVB, PASK, PATL1, PATZ1, PAXBP1, PAXX, PBRM1,
PC, PCBP2, PCCA, PCCB, PCDH1, PCDH9, PCED1A, PCGF1, PCID2, PCM1, PCMT1, PCNA, PCNP, PCNX3, PCNX4, PCOLCE, PCSK4, PCYT1A, PDCD10, PDCD5, PDCD6, PDCL, PDE11A, PDE12, PDE1B,
PDE3B, PDE4A, PDE4C, PDE6D, PDE7A, PDE8A, PDGFA, PDHA1, PDIA4, PDIA5, PDIK1L, PDK2, PDK3, PDP1, PDP2, PDPR, PDS5B, PDXK, PDZD11, PDZD8, PEAK1, PEMT, PER1, PER2, PES1,
PET100, PET117, PEX1, PEX10, PEX11G, PEX13, PEX26, PEX3, PFDN1, PFDN5, PFKFB2, PFKM, PFN4, PGAM1, PGAM5, PGAP2, PGBD2, PGD, PGK1, PGLS, PGM2L1, PGM3, PGPEP1, PGRMC2, PHF12,
PHF13, PHF20, PHF23, PHF3, PHF6, PHF7, PHF8, PHIP, PHLPP1, PHOSPHO2, PHPT1, PHRF1, PHTF2, PIAS1, PIAS4, PICALM, PICK1, PIDD1, PIERCE2, PIEZO1, PIF1, PIGA, PIGB, PIGBOS1, PIGC,
PIGP, PIGQ, PIGT, PIGU, PIGZ, PIH1D1, PIK3AP1, PIK3R4, PIKFYVE, PINX1, PIP4K2A, PIP5K1A, PIP5K1C, PIPOX, PISD, PITPNA, PITPNB, PITRM1, PITX1, PIWIL4, PKD2L2, PKM, PKMYT1, PKN2, PKNOX1,
PKP4, PLA2G15, PLAA, PLAAT1, PLAUR, PLCD3, PLCG1, PLCH1, PLCL1, PLD6, PLEC, PLEKHB2, PLEKHM1, PLEKHM3, PLK1, PLPBP, PLSCR3, PLSCR4, PLXDC1, PMEL, PMEPA1, PMM2, PMPCB, PMS1, PMS2,
PNKD, PNPLA3, PNPLA6, PNPLA7, PNPLA8, PNPO, PNPT1, PNRC1, POC1B, POC1B-GALNT4, PODXL2, POGLUT1, POGLUT3, POLA1, POLB, POLD1, POLD3, POLE3, POLG, POLG2, POLI, POLK, POLR1A, POLR1B, POLR1C,
POLR1E, POLR1F, POLR1G, POLR2C, POLR2F, POLR2G, POLR2M, POLR3B, POLR3D, POLR3E, POLR3F, POLR3G, POLR3H, POM121, POMT2, POP7, PORCN, POT1, POTEF, POU2F1, POU4F1, POU6F1, PPA2, PPARD, PPAT,
PPCS, PPFIA3, PPIG, PPIL2, PPIL4, PPIP5K2, PPM1B, PPM1E, PPME1, PPP1CB, PPP1R11, PPP1R12B, PPP1R12C, PPP1R13L, PPP1R14B, PPP1R15A, PPP1R15B, PPP1R18, PPP1R1B, PPP1R21, PPP1R37, PPP1R3D, PPP1R3E, PPP1R7, PPP1R8,
PPP2CA, PPP2R1A, PPP2R3B, PPP2R3C, PPP2R5A, PPP2R5B, PPP3R1, PPP4R2, PPP4R3A, PPP4R3B, PPP6C, PPP6R1, PPRC1, PPT1, PPT2, PQBP1, PRADC1, PRAME, PRC1, PRCC, PRDX1, PREP, PREPL, PRIM1, PRIM2,
PRIMPOL, PRKAB1, PRKAR1A, PRKCE, PRKCI, PRKCSH, PRKDC, PRKRIP1, PRMT3, PRMT5, PRMT7, PRMT9, PRORP, PROSER1, PRP4K, PRPF3, PRPF31, PRPF4, PRPF40A, PRPF40B, PRPF6, PRPF8, PRPS2, PRPSAP1, PRR14,
PRR29, PRR3, PRR7, PRRC1, PRRC2A, PRRC2C, PRRG2, PRRT1, PRUNE1, PSKH1, PSMA1, PSMA2, PSMA7, PSMB5, PSMB7, PSMB8, PSMB9, PSMC2, PSMC3, PSMC5, PSMD1, PSMD10, PSMD13, PSMD7, PSMD8,
PSMD9, PSME3, PSMG2, PSMG3, PSMG4, PSPC1, PSPH, PSTK, PTBP1, PTBP3, PTCD1, PTCD3, PTDSS2, PTEN, PTGES3, PTGES3L, PTGR2, PTH1R, PTK7, PTMA, PTP4A2, PTPN11, PTPN18, PTPN23, PTPN4,
PTPN6, PTPN9, PTPRN, PTPRO, PTRH1, PTRHD1, PTS, PUF60, PUM2, PUM3, PURA, PURB, PUS1, PUS10, PUS3, PUS7L, PUSL1, PWWP2A, PYCR2, PYM1, QPCTL, QRICH1, QSOX2, QTMAN, QTRT2,
R3HCC1L, R3HDM2, RAB10, RAB11B, RAB11FIP3, RAB14, RAB18, RAB1A, RAB21, RAB26, RAB27A, RAB29, RAB2A, RAB2B, RAB33B, RAB3C, RAB3GAP2, RAB40C, RAB5A, RAB5B, RAB5C, RAB6A, RAB7A, RABAC1, RABGEF1,
RABGGTA, RABGGTB, RABL6, RACGAP1, RACK1, RAD17, RAD23A, RAD50, RAD51, RAD51AP1, RAD51C, RAD52, RAD54L, RAD9B, RAF1, RAG1, RALB, RALBP1, RALGAPA2, RALGDS, RAN, RANBP10, RANBP2, RAP1A, RAPGEF6,
RARS1, RASGRP4, RASSF1, RAVER1, RBBP5, RBBP8, RBFA, RBFOX2, RBIS, RBKS, RBL1, RBM12, RBM15, RBM15B, RBM18, RBM19, RBM22, RBM25, RBM26, RBM28, RBM3, RBM39, RBM42, RBM45, RBM48,
RBM6, RBM7, RBMX2, RBPJ, RBPJL, RBSN, RCAN1, RCHY1, RCN2, RCOR1, RDH14, RECQL5, REL, RELL2, RELT, RER1, RESF1, RETREG3, REXO2, REXO4, RFC2, RFC3, RFC4, RFC5, RFESD,
RFNG, RFWD3, RFX1, RFX3, RFXANK, RFXAP, RGL1, RGL2, RGMB, RGS20, RGS5, RGS9, RHBDD1, RHBDD3, RHCE, RHEB, RHNO1, RHOA, RHOF, RIC8A, RIC8B, RING1, RITA1, RLIM, RMC1,
RMND1, RMP64, RNASEH1, RNASEH2A, RNASEK, RNASEK-C17orf49, RND2, RNF11, RNF113A, RNF113B, RNF126, RNF139, RNF145, RNF166, RNF168, RNF187, RNF19A, RNF207, RNF216, RNF217, RNF220, RNF32, RNF34, RNF40, RNF41,
RNF43, RNF6, RNFT2, RNGTT, RNH1, RNMT, RNPS1, ROBO3, ROCK2, ROMO1, RPA1, RPA2, RPA3, RPAP2, RPF2, RPGRIP1L, RPIA, RPL10, RPL12, RPL13A, RPL14, RPL15, RPL17, RPL17-C18orf32, RPL18,
RPL18A, RPL19, RPL21, RPL22, RPL22L1, RPL23, RPL26L1, RPL27, RPL27A, RPL3, RPL31, RPL32, RPL34, RPL35, RPL35A, RPL36, RPL37, RPL41, RPL5, RPL6, RPL7L1, RPL9, RPLP0, RPLP2, RPP14,
RPP40, RPRD1B, RPS12, RPS13, RPS15, RPS17, RPS18, RPS19, RPS20, RPS21, RPS24, RPS26, RPS27, RPS28, RPS29, RPS3, RPS3A, RPS5, RPS6, RPS7, RPS8, RPS9, RPTOR, RPUSD1, RRM1,
RRM2B, RRN3, RRP12, RRP15, RRP36, RRP7A, RRP8, RSAD1, RSBN1, RSL24D1, RSPH3, RSRC1, RTEL1, RTEL1-TNFRSF6B, RTF1, RTF2, RTKN, RTL10, RTL8A, RTN4, RTRAF, RTTN, RUBCN, RUNDC1, RUSF1,
RWDD2A, RWDD4, RXRB, RYK, S100A2, S100PBP, SAAL1, SACM1L, SAE1, SAFB, SAFB2, SAMD10, SAMD13, SAMD4B, SAMM50, SAP18, SAP30, SAP30BP, SAR1A, SAR1B, SARAF, SARNP, SARS2, SART3, SASS6,
SAXO2, SAXO6, SBNO1, SBNO2, SCAF1, SCAF11, SCAMP2, SCAMP4, SCAMP5, SCAP, SCARB1, SCLT1, SCML2, SCNM1, SCYL3, SDAD1, SDF2, SDF2L1, SDF4, SDHAF1, SDHAF2, SDHAF3, SDHD, SDR39U1, SEC11A,
SEC11C, SEC13, SEC14L1, SEC16A, SEC22A, SEC22C, SEC23B, SEC23IP, SEC24C, SEC31A, SEC61A1, SEC61B, SEC61G, SECISBP2L, SEH1L, SELENOT, SEM1, SEMA3C, SEMA4B, SENP1, SEPTIN11, SEPTIN2, SEPTIN5, SERBP1, SERF2,
SERINC3, SERP1, SERPINB6, SERPINB9, SERPINI1, SERTAD3, SESN1, SET, SETD1A, SETD3, SETDB1, SETDB2, SF3A1, SF3A3, SF3B2, SF3B4, SF3B5, SF3B6, SFSWAP, SFT2D1, SFT2D2, SFXN5, SGF29, SGK3, SGSM1,
SH2B1, SH2D6, SH2D7, SH3BGRL2, SH3BGRL3, SH3GL3, SH3GLB1, SH3YL1, SHARPIN, SHC1, SHC4, SHCBP1, SHFL, SHLD3, SHPRH, SHQ1, SIGIRR, SIKE1, SIL1, SINHCAF, SIPA1L3, SIRT1, SIRT2, SIRT3, SIRT4,
SIRT6, SIVA1, SKA3, SKAP2, SKIC2, SKIC8, SKP1, SLBP, SLC11A2, SLC16A1, SLC16A13, SLC19A2, SLC1A4, SLC20A1, SLC22A4, SLC25A1, SLC25A12, SLC25A13, SLC25A22, SLC25A25, SLC25A26, SLC25A28, SLC25A29, SLC25A3, SLC25A32,
SLC25A40, SLC25A45, SLC25A48, SLC25A51, SLC25A53, SLC25A6, SLC27A4, SLC27A5, SLC30A6, SLC30A9, SLC31A1, SLC33A1, SLC35A4, SLC35A5, SLC35B1, SLC35B4, SLC35E3, SLC35F2, SLC35F5, SLC36A4, SLC38A10, SLC38A12, SLC39A1, SLC39A6, SLC39A7,
SLC39A8, SLC3A2, SLC43A1, SLC44A1, SLC4A1AP, SLC4A2, SLC52A3, SLC5A6, SLC68A1, SLC6A6, SLC7A6, SLC7A6OS, SLC7A7, SLC9A6, SLC9B1, SLCO4A1, SLTM, SMAD7, SMAP1, SMAP2, SMARCAD1, SMARCAL1, SMARCB1, SMARCC1, SMC2,
SMC3, SMCHD1, SMCO4, SMG7, SMG8, SMIM10, SMIM10L1, SMIM12, SMIM14, SMIM30, SMIM7, SMPD3, SMURF1, SMYD4, SNAP23, SNAPC1, SNAPC3, SNAPC5, SNAPIN, SND1, SNIP1, SNRK, SNRNP200, SNRNP27, SNRNP40,
SNRPA1, SNRPB, SNRPB2, SNRPC, SNRPD1, SNRPD2, SNRPE, SNRPG, SNU13, SNUPN, SNX1, SNX11, SNX12, SNX13, SNX15, SNX16, SNX17, SNX19, SNX27, SNX29, SNX3, SNX5, SNX9, SOD1, SOD2,
SOHLH2, SON, SOS1, SOX6, SOX7, SOX8, SP1, SP2, SPACA6, SPAG5, SPART, SPAST, SPATA1, SPATA7, SPATS2L, SPC24, SPCS2, SPDL1, SPEF2, SPG21, SPG7, SPHK2, SPIRE2, SPO11, SPOP,
SPRED1, SPRED2, SPRING, SPRYD4, SPSB3, SPTLC1, SPTLC2, SPTY2D1, SQLE, SRCAP, SRCIN1, SRD5A3, SREBF2, SREK1, SRFBP1, SRP14, SRPRA, SRPRB, SRRD, SRRM1, SRRM2, SRRM5, SRRT, SRSF1, SRSF10,
SRSF11, SRSF2, SRSF3, SRSF4, SRSF5, SRSF6, SRSF7, SRSF8, SS18, SS18L1, SSBP1, SSBP4, SSC4D, SSNA1, SSR1, SSR3, SSU72, SSX2IP, ST20, ST3GAL2, ST7L, STAM, STAM2, STARD3NL, STARD5,
STARD7, STAT1, STAT6, STAU1, STEAP1B, STEAP2, STIL, STIM2, STIMATE, STIMATE-MUSTN1, STIP1, STK11, STK25, STK32C, STK38L, STK4, STK40, STMN3, STN1, STOML1, STOML2, STPG2, STRADA, STRADB, STRN3,
STT3A, STX10, STX16, STX16-NPEPL1, STX18, STX2, STX5, STYX, SUCLG1, SUCO, SUDS3, SUGP1, SUGT1, SULT1C2, SUMO1, SUMO2, SUPT16H, SUPT20H, SUPT3H, SUPT6H, SUPT7L, SUPV3L1, SURF6, SVIP, SWSAP1,
SWT1, SYCE3, SYCP2, SYF2, SYMPK, SYN1, SYNCRIP, SYNJ2BP, SYNJ2BP-COX16, SYT10, SYVN1, SZRD1, SZT2, TACR1, TADA3, TAF1D, TAF3, TAF4, TAF5L, TAF7, TAF8, TAF9, TAFA2, TAL1, TAMM41,
TANGO6, TAP1, TARBP2, TARDBP, TARS2, TASOR, TATDN1, TATDN3, TAX1BP1, TBC1D13, TBC1D17, TBC1D22A, TBC1D22B, TBC1D23, TBC1D25, TBC1D2B, TBC1D31, TBC1D32, TBC1D4, TBC1D8, TBCCD1, TBCEL, TBL1X, TBL2, TBL3,
TBPL1, TBXAS1, TCAIM, TCEA1, TCEA2, TCEANC2, TCERG1, TCF4, TCFL5, TCP1, TCP11L2, TCTA, TCTN3, TDG, TDRD7, TDRKH, TEAD1, TEAD4, TEDC1, TELO2, TENT4A, TENT4B, TEPSIN, TEX11, TEX14,
TEX2, TEX261, TFAP2A, TFDP3, TFEB, TFG, TFIP11, TFPT, TFRC, TGFBR3, TGIF1, THADA, THAP1, THAP4, THAP6, THAP8, THAP9, THG1L, THNSL1, THOC1, THOC2, THOC3, THRAP3, THUMPD1, THYN1,
TIAL1, TICAM1, TICAM2, TICRR, TIFA, TIGD2, TIGD6, TIMM10, TIMM10B, TIMM17A, TIMM17B, TIMM21, TIMM22, TIMM8B, TIMM9, TINF2, TIPARP, TIPE1, TIPIN, TIPRL, TJAP1, TJP3, TLDC2, TLE3, TLE4,
TLK1, TLN1, TM2D1, TM2D3, TM7SF2, TM9SF4, TMA16, TMA7, TMBIM4, TMBIM6, TMCC1, TMCC3, TMED1, TMED2, TMED5, TMED7, TMEM101, TMEM102, TMEM11, TMEM115, TMEM116, TMEM128, TMEM131, TMEM135, TMEM138,
TMEM144, TMEM14B, TMEM160, TMEM161A, TMEM161B, TMEM164, TMEM165, TMEM167A, TMEM167B, TMEM170A, TMEM170B, TMEM175, TMEM186, TMEM198, TMEM204, TMEM214, TMEM217, TMEM242, TMEM245, TMEM248, TMEM250, TMEM258, TMEM259, TMEM260, TMEM263,
TMEM267, TMEM268, TMEM38A, TMEM41A, TMEM50B, TMEM59, TMEM60, TMEM63B, TMEM67, TMEM69, TMEM70, TMEM87A, TMEM87B, TMEM9B, TMTC3, TMTC4, TMUB1, TMUB2, TMX2, TMX4, TNFAIP1, TNFRSF10D, TNFSF12, TNIP2, TNNI3K,
TNNT1, TNPO2, TNPO3, TOE1, TOGARAM1, TOM1L2, TOMM22, TOMM40, TOMM40L, TOMM6, TONSL, TOP2A, TOP3B, TOR1AIP1, TOX4, TP53, TP53BP1, TP53TG5, TPCN1, TPGS2, TPI1, TPRA1, TPRG1L, TPT1, TRA2B,
TRAF2, TRAF3, TRAF3IP3, TRAF6, TRAFD1, TRAK2, TRAP1, TRAPPC11, TRAPPC13, TRAPPC2, TRAPPC2B, TRAPPC3, TRAPPC9, TRDMT1, TREML2, TREX2, TRIAP1, TRIM23, TRIM27, TRIM3, TRIM31, TRIM33, TRIM37, TRIM39, TRIM4,
TRIM52, TRIP11, TRIP12, TRMO, TRMT10A, TRMT10B, TRMT10C, TRMT13, TRMT1L, TRMT6, TRMT61B, TRMU, TRNT1, TROAP, TRPC4AP, TRPV3, TRUB1, TRUB2, TSACC, TSC1, TSC2, TSC22D2, TSC22D4, TSGA10, TSKU,
TSLIG2, TSLIG3B, TSNAX, TSNAX-DISC1, TSNAXIP1, TSPAN1, TSPAN10, TSPYL1, TSR1, TSSC4, TSTD2, TTBK1, TTBK2, TTC1, TTC13, TTC14, TTC16, TTC19, TTC23, TTC28, TTC32, TTC33, TTC4, TTC9C, TTF1,
TTI1, TTI2, TTK, TTLL12, TTLL4, TTLL5, TUBA1A, TUBA1B, TUBA1C, TUBB4B, TUBG1, TUBGCP3, TUBGCP5, TUBGCP6, TUFM, TULP3, TUT1, TUT4, TUT7, TVP23B, TVP23C, TWF2, TXLNG, TXN2, TXNDC11,
TXNDC15, TXNDC17, TXNDC9, TXNL4A, TXNL4B, TXNRD1, TYK2, TYW1B, U2AF2, U2SURP, UBA52, UBAC1, UBALD1, UBALD2, UBAP1, UBAP2L, UBB, UBC, UBE2B, UBE2D1, UBE2D2, UBE2D3, UBE2F, UBE2F-SCLY, UBE2G1,
UBE2H, UBE2I, UBE2M, UBE2N, UBE2O, UBE2Q1, UBE2R2, UBE2S, UBE2T, UBE2V1, UBE2V2, UBE2W, UBE2Z, UBE3C, UBIAD1, UBL3, UBN1, UBN2, UBQLN1, UBQLN4, UBR2, UBXN2B, UBXN4, UBXN8, UCP2,
UEVLD, UFD1, UFL1, UFSP2, UGDH, UGP2, ULK4, UMAD1, UNC13A, UNC79, UNK, UNKL, UQCC3, UQCC4, UQCC6, UQCR10, UQCRC1, UQCRH, URB2, URM1, USF2, USF3, USO1, USP1, USP12,
USP15, USP24, USP27X, USP28, USP3, USP31, USP32, USP36, USP37, USP39, USP4, USP42, USP48, USP54, USPL1, UTP14A, UTP15, UTP18, UTP20, UTP23, UTP6, UVSSA, UXT, VAC14, VAMP7,
VANGL2, VAPA, VAPB, VARS2, VASP, VAV2, VCP, VCPIP1, VCPKMT, VEGFA, VEZT, VHL, VIL1, VIPAS39, VIRMA, VKORC1L1, VMA21, VPS16, VPS18, VPS26C, VPS28, VPS29, VPS33A, VPS33B, VPS37A,
VPS37B, VPS39, VPS4B, VPS50, VPS51, VPS52, VPS72, VPS9D1, VRK1, VRK3, VSIG10, VSIG10L, VTA1, VWDE, WARS2, WASF3, WASL, WBP1, WBP2, WDPCP, WDR11, WDR13, WDR33, WDR36, WDR37,
WDR4, WDR45B, WDR53, WDR54, WDR55, WDR5B, WDR6, WDR62, WDR70, WDR74, WDR81, WDR82, WDR83, WDR83OS, WDR87, WDR89, WDR91, WDTC1, WFDC3, WHR1, WIPF2, WIPI2, WNT9A, WRAP53, WRNIP1,
WSB1, WTAP, WWC2, XAB2, XPC, XPO1, XPO6, XPO7, XPOT, XRCC4, XRCC6, XRN2, XRRA1, XYLB, XYLT2, YAE1, YARS1, YDJC, YEATS4, YIF1B, YIPF3, YIPF6, YJU2, YJU2B, YME1L1,
YOD1, YTHDC1, YTHDC2, YTHDF2, YTHDF3, YWHAG, ZAR1L, ZBED5, ZBED6, ZBTB21, ZBTB22, ZBTB24, ZBTB33, ZBTB35, ZBTB37, ZBTB40, ZBTB41, ZBTB43, ZBTB45, ZBTB48, ZC2HC1C, ZC3H10, ZC3H11A, ZC3H13, ZC3H14,
ZC3H4, ZC3H6, ZC3H7A, ZCCHC9, ZCWPW1, ZDHHC12, ZDHHC5, ZEB2, ZFAND2B, ZFAND3, ZFAND5, ZFAT, ZFP1, ZFP30, ZFP69B, ZFP91, ZFP91-CNTF, ZFPL1, ZFTRAF1, ZFX, ZFYVE1, ZFYVE19, ZFYVE26, ZFYVE27, ZFYVE28,
ZGRF1, ZKSCAN2, ZKSCAN3, ZKSCAN5, ZMAT1, ZMAT2, ZMAT5, ZMIZ2, ZMPSTE24, ZMYM2, ZMYM6, ZMYND12, ZNF10, ZNF106, ZNF12, ZNF133, ZNF134, ZNF136, ZNF140, ZNF143, ZNF146, ZNF16, ZNF165, ZNF169, ZNF17,
ZNF174, ZNF175, ZNF184, ZNF185, ZNF189, ZNF197, ZNF200, ZNF213, ZNF224, ZNF225, ZNF229, ZNF232, ZNF239, ZNF24, ZNF248, ZNF26, ZNF263, ZNF264, ZNF268, ZNF274, ZNF276, ZNF280C, ZNF285, ZNF286A, ZNF292,
ZNF3, ZNF302, ZNF316, ZNF317, ZNF320, ZNF324, ZNF331, ZNF333, ZNF337, ZNF33B, ZNF343, ZNF35, ZNF354A, ZNF354B, ZNF37A, ZNF383, ZNF384, ZNF391, ZNF397, ZNF398, ZNF408, ZNF41, ZNF416, ZNF417, ZNF418,
ZNF419, ZNF425, ZNF426, ZNF428, ZNF432, ZNF436, ZNF443, ZNF444, ZNF446, ZNF451, ZNF460, ZNF473, ZNF48, ZNF490, ZNF500, ZNF501, ZNF521, ZNF524, ZNF526, ZNF540, ZNF543, ZNF544, ZNF547, ZNF548, ZNF549,
ZNF550, ZNF552, ZNF554, ZNF555, ZNF564, ZNF565, ZNF566, ZNF57, ZNF571, ZNF574, ZNF576, ZNF581, ZNF582, ZNF584, ZNF585B, ZNF586, ZNF587, ZNF589, ZNF593, ZNF596, ZNF597, ZNF599, ZNF606, ZNF628, ZNF644,
ZNF646, ZNF668, ZNF669, ZNF672, ZNF674, ZNF677, ZNF687, ZNF689, ZNF7, ZNF706, ZNF709, ZNF721, ZNF74, ZNF747, ZNF749, ZNF76, ZNF764, ZNF77, ZNF770, ZNF772, ZNF780B, ZNF781, ZNF782, ZNF783, ZNF79,
ZNF790, ZNF791, ZNF805, ZNF81, ZNF821, ZNF823, ZNF830, ZNF837, ZNF843, ZNF846, ZNF862, ZNF891, ZNF92, ZNHIT3, ZNHIT6, ZNRD2, ZRANB2, ZSCAN12, ZSCAN18, ZSCAN22, ZSCAN25, ZSCAN26, ZSCAN32, ZSCAN5A, ZSWIM3,
ZSWIM4, ZSWIM7, ZSWIM9, ZUP1, ZW10, ZZEF1

Transcription factor: GMEB1 (glucocorticoid modulatory element binding protein 1)
